Organism: Homo sapiens
Source: Enrichr library Rare Diseases GeneRIF ARCHS4 Predictions
Set type: genes associated with a disease
Resource: https://www.ncbi.nlm.nih.gov/gene/about-generif

Genes (200):
ADAMDEC1, ADORA2A, AGR3, ALDH3B1, AMN, ANO9, ANPEP, ANXA11, APOBEC4, APOL3, AQP3, BCL3, BPIFB1, BTNL3, C11orf16, C11orf97, C1orf87, C1QB, C1QC, CAPS, CAPSL, CCDC146, CCDC17, CCDC190, CCDC33,
CCDC78, CCL15-CCL14, CCL19, CCL21, CCL25, CCR5, CD164L2, CD274, CD4, CD40, CD80, CD83, CDHR3, CDHR5, CDX1, CFAP100, CFAP141, CFAP157, CFAP43, CFAP45, CFAP46, CFAP52, CFAP57, CFAP65, CFAP70,
CFAP73, CIBAR2, CIMIP1, CLIC6, CLXN, CNDP2, CNGA4, COXFA4L3, CR2, CR392000.1, CRACDL, CRIP1, CROCC, CROCC2, CSF1R, CTSH, CTSZ, CXCL11, CXCL9, CYP2F1, CYP4B1, CYTH1, DCDC2B, DEFA5, DEFA6,
DHX58, DMBT1, DNAAF1, DNAH1, DNAH10, DNAH12, DNAH3, DNAH5, DNAH9, DNAI1, DNAI2, DNAJA4, DRC1, DRC3, DTHD1, DUSP5, EPSTI1, ERICH3, FAM216B, FMNL3, FOXJ1, GAK, GAS2L2, GBP1, GBP4,
GPR132, GPR31, GSTA1, GSTA2, HAPLN3, HLA-A, HLA-DPA1, HLA-DPB1, HLA-DRB1, IDO1, IGHGP, IL10RA, IL15RA, IRF1, IRF9, ISG20, LAMP3, LAP3, LDLRAD1, LGALS9, LILRA3, LILRB4, LOC102723475, LRRC10B, LRRC23,
LRRC46, LRRC71, LY75, MAN2B1, MISP, MS4A8, MSC, MVP, MYO1A, NEURL3, NFKB1, NFKB2, NHLRC4, NR1H3, NWD1, ODAD1, OLFM4, OR2I1, PARP10, PARP12, PLA2G2A, PLEKHG7, PLEKHO1, PLEKHS1, PRKCD,
PRR29, RASSF4, REG3A, RELB, RNF19B, ROPN1L, RP11-467J12.4, RSPH1, RSPH4A, SAXO2, SCGB3A1, SLAMF7, SLAMF8, SLC15A3, SLC23A1, SLC44A4, SLCO2B1, SNTN, SOCS1, SPAG6, SPATA18, SPEF1, SQOR, ST6GALNAC1, STAT6,
TAP1, TCIRG1, TEKT1, TEKT4, TFF3, TJP3, TMEM190, TNFRSF14, TNFSF10, TNIP1, TPPP3, TPSAB1, TRAF1, TSPAN1, TSPAN8, TUBA4B, TYMP, UBD, UBXN10, UNC93B1, VILL, VWA3B, WDR38, WFDC6, ZMYND10

Gene list: Idiopathic eosinophilic chronic pneumopathy
